# labyrinthitis

Organism: Xenopus tropicalis
Source: Alliance of Genome Resources disease annotations
Evidence codes: IEA electronic annotation

An otitis interna which involves inflammation of the labyrinths.

Associated genes (1):
- il10ra (interleukin 10 receptor subunit alpha): marker via orthology, IEA based on Il10ra (Rno)

Identifier: DOID:1468
Synonyms: labyrinthitides
Parent terms: is a otitis interna; is a Otitis
